Set: Proteins Involved in Hodgkin Lymphoma
Species: Homo sapiens
Database: Enrichr library Elsevier Pathway Collection
Set type: genes taking part in a curated pathway
Resource: http://www.transgene.ru/disease-pathways/

Genes (50):
AURKB, BCL2, BCL6, CCL11, CCL17, CCNB1, CCR4, CD40, CD40LG, CDKN2A, CYB5B, FAS, FCGR3A, HLA-DPB1, HOXB9, HSP90AA1, IL10, IL13, IL6, IRAK1, KITLG, LGALS1, MDK, MYD88, NOTCH1,
PAX5, POU2AF1, POU2F2, PRAME, PRDM1, PTGS2, SLAMF1, STAT1, STAT3, STAT5A, STAT5B, STAT6, TCF3, TGFB1, TIMP1, TNF, TNFRSF13B, TNFRSF17, TNFRSF8, TNFSF8, TP53, TRAF1, TRAF3, VEGFA, XIAP
